# MBTPS2 (membrane bound transcription factor peptidase, site 2) (part 2 of 3)

Organism: Homo sapiens
Source: GTRD 20.06
Method: at least one ChIP-seq meta-cluster of the factor in the promoter, -1000 to +100 bp from the transcription start site

Bound genes, continued:
IL6ST-DT, ZYG11B, CAP1P2, GGCT, PRNP, HOXC-AS2, ZNF276, ENSG00000272078, GAB1, ADGRD1, MAPDA, KMT5A, MED20, ITGAX, LRP2BP, TMEM230, CTNNB1, PDCD7, NEMF, WDR48, HNRNPAB, SMIM12, ADCY3, MLF2, AC017116.1,
CAB39, SYN2, SRGAP2C, BRCA1, HEATR1, NRXN3, EIF4G3, ENSG00000254854, ADGRB2, AGO3, METTL9, CCDC181, SFN, COPA, H1-9P, MAPKAPK5, ATPSCKMT, TPMT, PPP1R13B-DT, PCLAF, DHX38, CTSZ, MESP1, QSER1, BPNT2,
NFE2L1-DT, NKAPD1, AP001160.3, NEDD4L, CTSC, ZNF337, SLC12A7, C9, ANXA4, HSD17B1-AS1, AC130343.2, TUBG1, ZNF331, THAP8, MAP3K8, DNAJC19, LRRC20, AFDN, ALS2CL, RCN3, UNC119B, ENSG00000231584, AKIRIN2, NOLC1, VWA7,
KHDC4, LIPT1, ZNF41, ENSG00000272741, RBM34, MEN1, TNPO2, CCDC150, GSDME, HBEGF, UBE3B, NT5C3B, LINC01117, ZNF622, AC009133.4, MRPS10, AC018653.1, BCAS3, ROBO1, MAPKBP1, MINDY2, ENSG00000223734, COL6A1, VLDLR-AS1, WT1-AS,
BTNL9, MEIS3, RNASEH1-DT, SEPTIN9, HOXA5, PSMB8, DYNLT1, ZC2HC1C, ABCC5, RPS19BP1, OPRL1, AC016027.1, AMOTL1, RBFOX3, YTHDC2, IRF8, CCDC66, ZC3H8, ACAA2, BCDIN3D-AS1, UTP3, WIPI2, TMEM39B, OTUD6B-AS1, LINC01816,
THAP10, SEC22C, COP1, LIX1L-AS1, SHARPIN, NIT2, TOMM5, FAM220A, ZSCAN5A, ITPR3, MTTP, GABARAPL1, IGFBP7, POLQ, FAAP20, KIAA1958, C4orf36, MZT2B, ENSG00000283224, LRP12, MTHFD2L, MAP4K1, SRRM1, AL049597.2, MDN1,
ACOT8, DTYMK, CFDP1, EPS8L1, CLN8-AS1, MIATNB, ENSG00000272172, AC012313.7, SRP54, USP48, RANBP9, MAGI3, INTS10, CDKN3, PTK7, MAP4K3, RHPN2, THBS3, EHMT1, ETFA, TBC1D10B, CNNM2, CNRIP1, HGS, GINS3,
LARP4, MDH2, VMAC, ENSG00000267484, EBLN3P, FAR1, STEAP2, NUDCD2, YARS1, RNF103-CHMP3, MPND, AL157392.3, ENSG00000264300, SLC30A6, MED24, SFI1, AC073957.1, TUBGCP2, AMOTL2, TMBIM6, ENSG00000277973, DDX1, RBM18, CDC7, SEC23B,
G6PC3, HS1BP3, TBC1D17, TAFAZZIN, BRD1, SNHG19, SLC9A1, EGLN2, PARN, ENSG00000223635, RAD50, MOCS2-DT, NFAT5, CALCOCO2, SLC66A2, SERP1, SNRNP200, AC114271.1, PPDPF, ANKRD17, ENSG00000277460, CASC2, AARS1, MYO9A, ZNF619,
CDC26, SEPTIN5, VPS26C, ENSG00000260101, AC104187.1, MYO19, AHNAK, PSMB4, BSG, NELFA, ENSG00000260342, SDC1, RFWD3, GAS2L1, ALG14, SMG1P1, ARIH2OS, ITGAV, TNNC2, RANGRF, SNAPC3, GNA13, COL6A2, RP9, ZSWIM3,
GALNT2, NFKBIZ, SSR1, BDNF-AS, KDM5C, TOMM20L, AC087623.2, THOC6, LOC105371062, RN7SL2, AC073046.1, MRTO4, KLHL20, RBM27, PDCD2L, HMGB1, PHTF1, NCK2, CKAP2, PHF21A, ENSG00000245694, ENSG00000246263, NECTIN1, ENSG00000196741, AC078846.1,
LGALS3, TIMM9, TOMM40, GPATCH11, TKT, HCG27, U2AF1L4, PGGHG, ENSG00000196096, ARRDC3, WDR35, SMC1A, ENSG00000256108, HINT2, NDUFAF1, ENSG00000279988, GAR1-DT, RNVU1-28, LRIG2, ELP3, ELAVL2, REPIN1, ZNF837, SLC35A2, VPS37C,
MATR3, RAB22A, COX6B1, EEF1AKMT3, SENP8, NMNAT1, AKIRIN1, CTDP1-DT, AC018761.2, RHBDF2, GM2A, ZNF148, AC009812.1, RPAP2, HSD17B11, LRRC75B, ENSG00000265401, BMS1P4, SPAG7, SENP7, RPS27L, KPNA1, GDF5, RGS16, LOX,
ACTN1, AC093152.1, H2BC21, ZNF33B, MRPL57, ENSG00000176933, LOC101929566, CMAS, ENSG00000227036, TMEM92, AP5B1, TMEM8B, GABARAPL2, TENT5A, TMEM70, ENSG00000168852, NPLOC4, FN1, CERS5, PPWD1, AGL, XPO6, ZNF581, STX17, KNTC1,
PEAK1, RBM38, HOMER2, ZBTB44, MPI, CDK2, DEXI, ENSG00000279689, TIPIN, ENSG00000227671, ZNF653, SRSF9, SLC35F6, ENSG00000259827, TGFBRAP1, ZDHHC3, PLAGL2, AC243571.2, SEC62, C19orf53, RAPGEF6, HIPK1, P4HA1, NME1, ENSG00000273155,
ENSG00000272647, KLHL8, ACTR10, SLC49A4, ETF1, TMEM138, SCYL3, GATM, PPP3CB, PIKFYVE, ACP2, FAM13A, IQCB1, ZNF28, PLXNB1, TIMM8A, CRACD, OBSL1, JUND, ATP2B4, LONP1, DHRS11, RNF220, CCNJ, SAT1-DT,
ENSG00000268364, NDUFS5, ENSG00000234142, ENSG00000255439, ENSG00000266953, LUC7L2, CRYBG3, TBC1D20, GOLGA7, XRCC4, ENSG00000243024, TBC1D14, ZFTRAF1, PLK2, PSMA6, ASB7, FZD3, AC005972.3, RPS4X, TACC1, EXOSC3, ATRN, CD164, RBM26, SETX,
ALX3, ENSG00000279227, AL139286.2, VCF1, ENSG00000224616, INTS1, BCLAF1, CTDP1, ETFB, ENSG00000244513, PSMD11, HACD2, YAE1, PRELID3A, TM9SF1, RLF, VCF2, TSEN2, EMSY-DT, PEX19, ABL1, ENSG00000235079, RGL1, MGAT5B, KANK2,
ZER1, ENSG00000264668, LUC7L, ENSG00000257303, ENSG00000100101, SCN8A, ZMYM5, IFT74-AS1, TUBB6, ADPRHL1, PLK3, CDK5RAP1, SYT16, ENSG00000176222, RNF181, PFKM, ZBTB3, ITPRID2, TSNAX, BMS1P4-AGAP5, ENSG00000259349, NOL10, RRBP1, ZNF747, GALNS,
SH2B2, LYPLA2, DCDC1, ZRANB2, POU6F1, ENSG00000267005, SKIDA1, DHX9, AL138762.1, MCPH1-DT, KLHDC3, AC004825.2, INTS5, FANCM, POLR2E, RPS6KB1, RPS17, RNF4, ENSG00000272677, CFB, TOMM7, CDC6, SNAI1, CFAP68, GPATCH4,
AC118553.1, GALNT10, MXD3, WDR70, ENSG00000256206, DIAPH2, AL023803.2, AL445685.1, POLM, SHB, PIGL, PTCH2, EEF1AKMT2, MRNIP, APP, ARMH1, DSCC1, TICRR, PRMT9, LSM14A, ZFAND6, CBLN3, LRP1, FAM216A, RCAN3,
LIPE, GRSF1, ST20, PCYOX1, HSP90AA1, ANAPC15, MECR, ZFAS1, GEMIN2, DICER1-AS1, STN1, ENSG00000267852, VMA12, LINC01436, ARVCF, PARP3, PPP6R3, ENSG00000242242, SDHAF1, ENSG00000282840, SLIRP-OT1, IDH3B, B3GNT2, STX5-DT, MARK4,
WDR12, MAP2K3, RPL21P88, DNAAF1, ENTPD1-AS1, SUPT5H, DNPH1, FOXF1, UBTD2, SAT1, BLMH, DCTN4, DCAF8, UBC, RNASEH1, ZNF638, AC068987.2, CEP250, AL162311.3, LMO4, AFMID, RNA5SP284, SNORA80C, RPAP3, MRPS33,
PURPL, SLC7A5, EDRF1-DT, ERBIN, AC090115.1, MTCL1, EXD2, ATP6V0D1-DT, SNORD60, AMDHD2, KLC1, DCAF7, ENSG00000145391, FLII, GCAT, ENSG00000230914, PGM2, TBX3, HIP1R, PDE7A, ENSG00000133961, AC025287.3, RNA5SP236, NTHL1, ENSG00000229107,
RHOBTB1, RRM2B, PDLIM7, TMEM237, PTPRF, ENSG00000236940, MAN2C1, FXR1, TRAPPC2L, CRKL, UBAP2, ENSG00000248275, FZD7, TTC17, SLC25A42, TRAPPC3, RRP7A, NONO, TLE5, NAA25, SIRAL1, AC022613.2, SMOX, SET, TRAPPC12,
ENSG00000272081, ENSG00000196295, TYW2, NDUFC2, ASAP1, TM2D3, FGF5, HAUS2, PCNX4-DT, EIF2D, PRAF2, DNAAF19, SUCLA2-AS1, UBE4B, KLF2-DT, DCAF17, RNU4-2, PIAS4, ITGA6, MAGED2, ENSG00000170919, SARAF, EFCAB6, ALG10B, TMEM50A,
OSGEP, FCF1, MIF4GD, SRSF10, MTIF3, ENSG00000255507, ATP2A1, QARS1, ECD, CFL1P1, VASP, RFC2, NKX2-2, ENSG00000262633, TMEM260, EFNA3, MAP1S, PRDX4, HERPUD2, NCKIPSD, HEBP1, LRRC37A5P, CYREN, KLHL24, ZNF92,
SAXO1, AL137856.1, VAMP8, COL7A1, C19orf12, NR4A1AS, AC055717.1, RSL24D1, LSM1, BLTP3A, ATP5F1C, RPL32, DNAJC27, ETV2, DVL3, RAB11B, ELMOD3, ENSG00000237586, EXOC1, CCZ1B, ENSG00000260735, PARD3, ARHGAP12, ZNF408, UQCC5,
IK, PER1, LOC105370532, SELENOF, ZNF703, RGL2, LURAP1L, SLF2, GPR155, TATDN2, LOC107985532, LACTB, CTNNAL1, ENSG00000259467, RPRD1B, COX6A1, TTC12-DT, ZNF461, RIPK2, MEA1, TMEM127, TMTC3, DDX19A-DT, DUSP1, GGA1,
PANK1-AS1, ALG8, PIK3CB, ABI1, NDUFS3, ENSG00000274420, ENSG00000224086, WDFY2, ZC3H10, SP110, MMACHC, NINL, MAP1LC3B, KRABD4, TRIM14, DENR, SPTLC1, ENSG00000261485, RPL18A, DCTN5, ANAPC2, DBF4B, SMU1, MMAB, TNPO1,
DALRD3, PSMC3IP, KIF15, FBXO11, IL7, L3HYPDH, SLC25A25, WAC, ETS2, SKA3, ENSG00000273341, RAD9B, MRPS7, ENSG00000261714, UPK3B, SRSF1, SYTL1, FCER1G, MIR3678, CCNT2, ZNF436, PHF8, OTULIN, RASSF3, UBE2D1,
RNF19B, HYCC2, SKIC8, NUFIP2, RAB3GAP1, PSEN2, UFD1-AS1, APCDD1L-DT, FMNL1, OPA3, MAP4K3-DT, SMIM14, SERPING1, GINS4, SNORD45C, CDKL3, AKAP13, AC069148.1, TNRC18, EIF3B, PRDX6, TM7SF3, NDUFB9, ENSG00000272146, RBM39,
ARHGEF25, ITFG2-AS1, SMURF2, MBL1P, AC133552.5, COPZ1, TMEM255B, ZNF397, CSNK1E, ENSG00000280161, SRSF11, AC098614.1, HRH1, BBS2, SUCLA2, RPP38-DT, SNORA7A, APMAP, EXD1, ANKRD17-DT, GTF2H5, RNF121, ENSG00000261761, TXNL4A, PDIK1L,
RCBTB2, ENSG00000250159, ENSG00000226419, DERA, TAF7, MAPRE2, PGD, AC069213.1, IBA57-DT, WDR1, ANAPC1, MSTO1, RNF135, PAICS, SCAMP4, ABCC10, PDCD2, SNF8, EFNB1, TMEM38A, EAF1, UQCC6, ENSG00000255073, RPL41, BOLA1,
CRNKL1, FLVCR1, YIPF6, PHYKPL, PTER, ZNF667, ADAT2, ENSG00000280987, HADH, ARL9, AL137802.2, IFT38, GTF3C5, CLDND1, IGF2R, FAM149B1, FBXL14, LOC124901619, RPL31, BRD9, PTAR1, TMEM53, LOC105369187, DLST, YPEL5,
ENSG00000228274, SBNO1-AS1, AC008403.3, TNC, IST1, AL138966.2, TIMM23, AC027682.2, ZFP1, ELOB, EMC1, RAB33B, RPS21-DT, ME2, ENSG00000235411, TEX10, DDX5, TMED8, IDH1, ENSG00000261717, TSACC, ENSG00000282527, LRRC37A3, MIER1, PI4KB,
ZNF263, GLUD1P3, NEIL2, TOM1, COMMD6, CFAP20DC, LOC100505942, TUBA3C, GPR180, TMEM253, TACO1, WT1, TRNAU1AP, TBC1D5, ZNF644, GALT, CCDC57, SNRNP35, SLC16A3, TPI1, MSL3, ENSG00000279443, ILKAP, RAB11B-AS1, WBP4,
GOT1-DT, LOC124904048, STK17B, ARHGEF9, NUP50-DT, CSKMT, FAM24B, ZNF678, MRPS22, AC147067.1, TTF2, CLASP2, MNAT1, ENSG00000247844, LIMK2, MBLAC2, MFSD1, TRIM9, CDC27, ZNF280B, ZNRF2, OVOL3, NUBP1, ENSG00000229539, SLC25A10,
AARSD1, LAMTOR1, NAA15, PTPN14, DAZAP2, ENSG00000262879, CPSF2, VIRMA, ZC3H4, KCTD5, TRNT1, AP5S1, CORO2A, PPP6R1, SUCLG1, MIR6747, WDR53, SLC60A2, KHDRBS1, BACC1, ZMYM2, ANKHD1, FZD6, CDK19, FAAP100,
RRP9, PDZD8, SLC39A9, NOL6, TENT5C-DT, CCDC47, ZNF317, C17orf67, AL592146.1, ENSG00000251445, EPN1, CYBC1, RAB3GAP2, SAXO3, VPS4B, NIN, GRPEL2, RPL3, AP000347.2, IDH1-AS1, FHL3, SCAMP2, ACOX1, ENSG00000260806, AC015912.3,
LAMTOR5, EHBP1L1, CD83, IQANK1, TPST1, RNA5SP283, RAD17, MXRA7, ENSG00000279446, RC3H1, TSEN54, INTS13, MSX1, RPL36A, MRPL3, ABHD3, ERMARD, SLK, PRMT2, ZNF749, C8orf44, LINC01518, MIR1915, CCDC171, FOSL1,
ITGB4, MLF1, NSMCE1-DT, LRRFIP2, C9orf40, PRELID3B, TSNAX-DISC1, VGLL4, SPMIP4, GRK3, PILRB, SCN1B, LZTS2, ATF3, PRMT2IP, TMEM134, SYNCRIP, ZFYVE1, ENSG00000270332, RAB26, ZNF764, ZNF852, SNX16, MARS1, SPATA2,
BTG1, ZRSR2, NFXL1, TEX9, AC026471.3, AC145285.3, MAPKAPK2, ADNP, WDHD1, U2SURP-AS1, SLC35D1, ENSG00000270673, ENSG00000280326, PSMG1, TBL3, SKP2, MLLT6, ENSG00000258957, SUPT16H, CLN8, GUSB, ARSA, ZCCHC2, POLG, CCAR2,
PLEKHH3, AUTS2, PITPNB, ZNF143, LOC124900275, CWC25, CARD9, SEC24B-AS1, CAGE1, SGO1, UGP2, ATG4C, ACAD9, ZNF264, TMC6, AIG1, KXD1, RGS2, VAPA, NSUN2, TENT4B, NUDCD1, TARS2, HPCAL1, DYNLL1,
ERVK3-1, ENSG00000232218, RCBTB1, WDR20, ENSG00000276087, FAM86B3P, TSLIG2, BBS9, NFIL3, RPL36AL, CTBP1-DT, MCF2L, UFL1, ORC2, ZBTB37, CREB3L4, CAT, RBBP8, RBM4, GRWD1, SNRPC, MVK, UBL7, GSPT1, ENSG00000269961,
CAPN7, ENSG00000258531, GNAS-AS1, KIF14, MT-TP, AP000350.5, FMC1-LUC7L2, EXOC7, SAMD13, NDUFC1, AC084125.1, LOC102723324, BCL3, YIPF3, EID2, ZNF329, BIRC2, TERF2, GRK2, ENO2, PDXP, NELFE, N4BP1, RSRC2, HSF1,
CDC37, CYB5B, ZBTB14, NAGLU, DMTF1-AS1, SDHAF4, RNA5SP416, ITPR2, U2SURP, CTDSPL2, PPIP5K2, TNRC6B, SNHG5, ZRANB2-DT, ENSG00000233058, CRTC3, KLC4, AKT2, ZC3H7B, PFN2, TTC8, SDHAF3, NDRG4, NOSIP, GORAB,
MCEE, ATG12, LINC00943, CCT2, NDUFA2, PPP2R2A, ENSG00000269968, CDK20, VARS1, HMGXB4, SRRM2-AS1, NAGK, PALLD, XPO5, AC009163.7, DNAI7, NOXA1, FAM167A, HIGD2B, TWSG1, HNRNPD, WDFY3, RTRAF, AP1AR, HMGCR,
CEP295, COQ5, CDYL2, BANP, EXOC8, ENSG00000225975, AL137002.1, SLC16A1, CFL1, ENSG00000255568, C15orf40, ZNF252P, RMC1, ENSG00000245322, ALG1, EHHADH, RBL2, ARPC5L, ELOC, MAIP1, ZNF174, KRABD5, Z94721.1, VPS13D, UBTD1,
WDR45, LMAN2, TARS3, ENSG00000280187, TMEM184B, MICU2, IREB2, DLD, SNX2, CBFA2T2, RN7SL525P, ACVR1B, UBA1, ICE1, RPS6KB2, HDLBP, GIN1, TRAPPC14, WWTR1, LUC7L3, SPCS1, MRPS18B, MAGI2-AS3, CD47, MIR5188,
ENSG00000273184, NACA, LYPLAL1, ABAT, GMDS, ENSG00000166848, BZW2, PCBP2, ARHGAP28, DLGAP5, HEMK2, SH3BP4, ACOT2, RASA1, LARS1, ENSG00000280387, KNSTRN, AL355310.1, NUDT4, MIR4795, SPTY2D1, EFNA1, RBM15B, CTNS, GFPT1,
SMIM15, PTPRA, AL353708.1, ENSG00000261002, UBR1, SLC30A6-DT, ENSG00000246250, EMSY, ARAP1, RNF216, PPP1R7, PARL, PSEN1, TOPORS, TUBGCP4, POLR3GL, CPT1A, PPP2CA, RBBP5, POLR1H, MRPL1, ZEB1-AS1, NUFIP1, LSG1, TNRC6C,
ADNP2, RAB6A, NLGN2, MRPS12, LOC105372480, ENSG00000246889, KDM4C, AC009126.1, RASSF1, ENSG00000231154, MIIP, CYTH1, HSP90B1, EML4, CROCCP3, ENSG00000230185, TARDBP, EIF3D, TOR1B, ERAL1, IDH2, AL391069.3, HSD17B12, NPHP3-ACAD11, SPG11,
ARHGEF18, SLC27A4, UBE2E1, CARD19, ACADM, MRPL22, RBIS, MSRB3, SPICE1, PGAP3, AL645939.4, GPR39, GADD45A, EBNA1BP2, ENSG00000259251, FGFR4, SLC12A5, SUPT7L, BAIAP3, AC132872.1, PANK2, SERAC1, DCUN1D5, DSN1, MAP3K12,
HEBP2, ARSG, SBNO2, BTF3, ANKS3, PRKACB, METTL8, VTI1A, TMEM9B, EXD3, SMARCD1, PCED1A, RABEP2, CEP290, LOC105370103, INPP5F, ZNF146, MTAP, PDE2A-AS1, BBIP1, NOP2, TCAIM, CDKN2AIP, AC243829.2, ETFBKMT,
VPS33A, ANKRD28, TANGO2, GSK3B-DT, ALG9, L3MBTL4, BCDIN3D, KIAA1143, SPATA33, ESYT1, BAG4, COPS3, BTBD19, RASGEF1C, ALCAM, RERE, ZNF821, OTUD7B, ENSG00000261595, AZIN2, DNAJC4, RNFT2, HMGCS1, AL357314.1, SIM2,
TRAPPC9, PEDS1-UBE2V1, OCIAD1, SGPP1, GSAP, MIR142HG, CBX7, NR3C2, TBC1D32, DCUN1D1, ZNF74, SETBP1, TTLL12, DYRK4, ATP1A1, AOX1, AC114956.1, SNORA3A, ENSG00000272205, ENSG00000283580, MYBL2, RDH14, DGAT1, FGGY, MACROH2A1,
AC064801.1, ENSG00000188223, SLX4, VDAC2, DMTF1, ENSG00000283563, FKBP2, SACM1L, CUL4A, TOPBP1, HDHD5-AS1, KDM8, DYNLT2B, PAIP2, ERCC1, NEK8, AL158151.3, TM9SF3, ATP1A1-AS1, DZIP1, TSNARE1, MTBP, SOX6, COX5A, PPP2R5B,
SRD5A3, PTOV1-AS1, TTPAL, P3H1, AC006213.2, ADAP2, SNORD46, CEP57, MTSS2, APPL2, PSME3, TRAIP, RAB1B, SMPD4BP, PRR13, DEPP1, TMEM209, RCL1, CCPG1, CCNDBP1, UBB, ARHGAP29, AL392172.1, AGER, CEBPG,
GTF2IP12, GPBP1, TIMM44, RALB, PCBD2, PACSIN2, SUN3, LINC00886, NUMBL, RN7SL403P, SLC25A35, MED6, METAP1D, ATP5MF-PTCD1, RPS27, METTL23, EAF2, LAYN, GLRX, SCAMP1-AS1, UBE2J2, STK4-DT, MOSMO, ENSG00000227775, THEM4,
RELL1, IPO13, PIAS2, OSTC, UQCC3, PSD4, RTEL1-TNFRSF6B, SLC25A12, RPL11, TNNT1, PGS1, NCSTN, PPM1K, CENPK, PHLDB1, MAZ, ENSG00000269303, PNPLA6, SNRPD1, TRAM1, WDFY3-AS2, ENSG00000228839, IL17RC, CEP76, TPCN1,
CTPS1, KCTD21, Z99774.1, PAQR3, NMRAL1, MCMBP, YWHAH, ENSG00000237854, LRRC8D, MICAL1, RITA1, EVI5, BAX, ZZZ3, MED30, TMEM63B, AASDHPPT, PCMTD2, LOC105370792, TSPAN10, BAD, NFKBID, BAZ2B, CYB561A3, RNF213-AS1,
RELT, DDAH2, ZHX3, PLAAT1, ZNF296, AHSA2P, PTPN23, CORO1A, RHEBL1, SPPL3, IFT80, ADD1, EEF2K, STXBP1, LIN54, CASP2, TRMT112P8, KANSL3, ENSG00000253552, APCDD1L, IGHMBP2, RARS2, EFHC1, SFRP1, BTK,
RRAGC-DT, ENSG00000279584, KANSL1L, RNF25, ANKS6, AL138831.2, C8orf76, CDV3, LOC100996660, EIPR1, AP2A1, MET, RUSF1, NUP54, AC243829.1, PEMT, ABHD17B, HCG25, VPS13B-DT, CHST10, CIP2A, ENSG00000269921, ZNF76, AC017083.1, INTS4,
ZNF248, TMEM182, PAG1, PLK4, RTF2, ACAD11, NUP35, NUMA1, STAT5B, PSMB3, ZBED5-AS1, POM121, H1-1, TSHZ2, NAT9, GFOD2, RSRC1, KDM5A, SF3B3, UBA5, LINC02851, ENSG00000278822, BICD2, AEBP2, LINC01962,
NDEL1, HFM1, FBXL4, NDRG3, DDX51, MKNK2, IGFLR1, SERPINE1, TRAPPC2, ARHGAP1, BBS4, TMX4, AC018695.6, SPIN1, KCNH5, HINT1, NHLRC1, MCU, ACAD10, MRFAP1, AC025442.1, MAP2K1, PCYOX1L, TMEM259, ZNF70,
SUCO, FRG1, CREBRF, C1RL, MAP2K5-DT, OAT, MYL12A, CHAF1B, NNMT, TXNDC11, RMI2, RPS7, WARS2-AS1, SRR, TSR1, ENSG00000227370, SLC19A2, RPF1, LONP2, SCAI, C1GALT1C1L, HESX1, KDM4D, RHOG, ENSG00000249378,
SMG8, AOPEP, AC027031.2, TUBGCP5, RHOT1, HERC1, SERPINB8, FGF14-AS2, LOC124900430, TMEM223, TMEM232, ENSG00000257718, CCDC186, CORO1C, VRK3, EPS15L1, TPX2, RPL14, HMOX2, MRPS25, MGAT1, EXTL2, AANAT, CEP95, ACTMAP,
AC105020.1, RAE1, AL359551.1, NCOR2, SOS2, ZBTB11, MTRR, ENSG00000257921, ENSG00000228293, MTLN, ENSG00000225979, KIF3A, NRDC, DUS2, PLEKHG2, MEMO1, AGO1, CDC123, SBDS, VASH1, LASP1, RNF19A, ZNF180, IFT140, CIMIP2B,
PAWR, NEK11, MRPS35, ECPAS, ZNF532, PIH1D2, TRMT11, CCDC102B, DHFR, MARK3, LPIN2, DERL1, NBN, ATP2B1, ODAD4, TLE3, ZNF446, TIPARP, CTXN1, COPS8-DT, SHOC2, AC008875.1, SNX18, WDR77, CRTC3-AS1,
FKTN, C1orf53, RNU6-513P, TRIM52, ARK2N, KCNC3, CPNE8, TAF12, VPS72, STRIP1, ENSG00000279865, CDH24, DUSP10, DNMT1, HEXIM2, HIVEP3, MAN1A1, ENSG00000258325, RPLP1, TNIP2, ZNF652, ATG4D, MYG1, ZNF696, PRKCSH,
ENSG00000229947, NAMPT-AS1, PGGT1B, PTPRN, AC007250.1, PASK, LEPROTL1, GPBAR1, BROX, ENSG00000283208, ZNF512, TMEM80, INSYN2A, NUBPL, SEPSECS, DDX18, MINDY2-DT, MIR5692A1, ZNF385A, ENSG00000267905, EIF2AK3-DT, VOPP1, ADAMTSL4, TRMT10A, SIAH1,
SPATS2, ENSG00000188185, CMPK1, ABTB1, XPOT, MIDN, AC084398.2, ZNF394, NHSL3, IL6ST, ZCCHC9, MRPS18C, DENND2B, STX18-AS1, LOC101927687, HIF1AN, DOCK4, CRTAP, ZNF775, IL5, PIGB, CCM2, GTF2A2, UBE2L3, NUP205,
FAM86HP, ENSG00000283515, PRPSAP1, HCG18, AL691432.2, ENSG00000269038, CORO2B, RNF43, YTHDC1, ZC3HAV1L, SNRPB, RPS9, OAF, AC008608.2, EIF6, LTBR, IP6K1, NOA1, ARID1B, FAN1, CLUH, AC023347.1, SAE1, LYRM1, USP54,
JMJD6, DEPDC5, TEX261, DTX3L, TOP6BL, SNORA70, CALM1, FBRS, ENSG00000253395, SLC4A7, DDX55, JAK2, RN7SL775P, BIRC6, ENSG00000267001, MIEF1, PVR, ZFYVE16, TJP1, PARP10, RASSF4, ARHGEF11, PIN4, RNF6, GLMN,
AASDH, FAM241A, RXRA, DENND4A, RN7SL521P, CSTB, MRPL50, FAM111A, SIL1, ORC4, RGS3, ENSG00000258881, ENSG00000256377, MAGEA4, ZNF451, LIX1L, PROSER3, AC009120.2, ZNF407, DLGAP4, REL, GADD45B, HSPA12A, GIHCG, ENSG00000261459,
NSL1, ENSG00000270607, TNFAIP3, CYB561D2, PPP4C, LTV1, TXN2, KDM6A, ENSG00000272869, RNF111, USP22, PTRH2, ENSG00000228288, KCNK5, ACAA1, PDPK1, PPARD, NTF4, SNAI3-AS1, LRRCC1, SLFN12, MTPAP, LPXN, IMPACT, TTC23,
GSR, MND1, AMACR, LSM11, KIF23-AS1, AGPS, ENSG00000215838, AL135905.1, ENSG00000256083, ZNF114, ENSG00000224358, BRMS1, SLC25A17, ZFP64, AL592295.4, GTF2A1-AS1, ZNF213-AS1, TP53TG1, SPTBN2, EIF2AK1, COA1, PRELID2, SHKBP1, RIOX2, AP001453.1,
ENSG00000223799, ENSG00000156273, RTKN, ENSG00000260051, MLH3, COX7A2, PLAT, PTBP1, ENSG00000260498, RASSF1-AS1, XPA, ENSG00000227438, PALM2, TLN1, TMSB10, INCENP, RAN, AAAS, ZNF143-AS1, PCNX1, NDUFAF7, ERRFI1, PEX5, ZNF584, REEP6,
SLC35C1, NAMPT, WDR45B, RNU5E-4P, RBAK-RBAKDN, ARFGEF1-DT, RN7SKP175, PRKACA, MOAP1, SNHG33, ATG10, CSNK1G3, ADCK5, STK17A, NINJ2-AS1, ZCWPW2, PPP1R16A, MIR3913-1, SLC9D1, SNRPA1-DT, PCMTD1, NUCB1, ZNF280D, HUWE1, PALM2AKAP2,
PPP4R2, CCNI, EIF2A, SOS1, MAP2K6, ZNF319, CENPA, ENSG00000255145, AL008635.1, RPUSD2, ZC3H7A, TSKU, UBQLN1, CSMD1, TBC1D8-AS1, ZMYM3, ENSG00000279452, ATP8A1, SSX2IP, ZKSCAN1, ENSG00000236021, C5orf63, EEF1B2, ENSG00000245281, HILPDA-AS1,
MRPS5, ATXN7L3B, AC012615.1, GDF9, FBL, IGDCC4, SNX11, TTC3, MIR1289-1, ENSG00000271361, CNPPD1, GAS6, TEX2, KCTD7, MT1X, RMRP, WDR82, PARP6, RPS20, ZNF580, RRN3P1, FUNDC2, RETREG3, ENSG00000283023, ENSG00000250299,
JPT2, DDX50, SIKE1, PAN3, ZNF232-AS1, DIPK2A, RPL13, NR2C2AP, DNLZ, TGDS, CCDC127, MIR320A, CUL2, SLC2A11, ABI2, RPL7L1, H3C6, ISL2, ARPC1A, NSUN4, ENSG00000250938, ZNF740, ZNF83, SAC3D1, POLE2,
RMND5B, CCDC14, POFUT2, SAYSD1, OIP5, TENT4A, EEF1A1, RCC1, VSIG10L, TPM1, HMBOX1, FOS, AFAP1L1, MAP3K13, KDELR2, HOXC9, CBARP, NPM3, POLR2K, ENSG00000196951, CTSL, AC127496.6, IQCE, DCUN1D3, ZSCAN23,
SNX30, CSTF1, C6orf47, DNAJA2-DT, ENSG00000256028, NAA10, SLC2A1, NT5DC3, ENSG00000272980, GTF2E1, OLFM2, QSOX2, ZNF652-AS1, USP25, USP47, MAGED1, PRRC2A, SMC2, ZMAT3, AL161937.1, POGK, CILP2, EEF1A1P23, SESN1, PICALM,
CRIP2, SNRPA1, RRN3, NEDD1, POGLUT1, TMOD4, ENSG00000226856, MAGIX, LINC01970, ENSG00000215447, SNORD101, ENSG00000228175, MCM5, AC068205.2, DHRS2, PPM1F, ATP5PO, TAOK2, CSNK1G2, CBX5, RNF168, ABHD12, AP003680.1, ENSG00000227492, AC026471.4,
ENSG00000283403, SNX29, EIF5A, AEN, RNF11, CAPN2, ENSG00000281855, TAF1D, DNAAF8, RSBN1, EIF4B, TUSC1, ZNF239, SQLE, LINC01852, TTI1, SLC33A1, ENSG00000257252, STAU1, MTCH2, RN7SL832P, SLC35G5, AL731577.2, TNIK, UBXN4,
TIPRL, AP2M1, BCL6, DONSON, ZNF692-DT, OAZ2, CKMT2-AS1, IL5RA, NCK1, MLH1, LOC124900372, SPRING1, SLC39A3, SNU13, PRIM2, CYP26B1, RNF126, DYRK3-AS1, MSANTD2-AS1, ARMC1, NDUFS2, TMEM132A, NDE1, GGA2, ATG5,
PEX26, ENSG00000268750, SH2B3, KLHDC4, DNAJC9-AS1, PPM1M, LARP6, ENSG00000188002, MBTD1, FNDC3A, ZNF594, NDUFB1, ZNF185, ENSG00000256861, DCUN1D2, AP001412.1, NCBP3, TRMO, TPR, RBM4B, ENSG00000256030, APPBP2, SEPTIN7P2, PRAME-AS, ARFGEF1,
ZKSCAN3, CCT6P1, SYNJ2, LINC01359, GSK3B, FAM161B, SLC26A2, FNTA, CKAP2-DT, SNAPC1, AGPAT2, ENSG00000243501, RABEPK, COQ7, MYCBP, PPFIBP1, SLC12A9-AS1, ZSCAN29, NEMP2, PLEKHA5, SLC12A6, C5orf15, CCDC106, TPT1, SUN1,
TIMM17A, ANKH, AC062015.1, ENSG00000279691, NOC2L, ZNF321P, PPP1R2, H2AZ2, PCNT, ZNF655, LRRC8C-DT, RPS6KA1, PTDSS2, GPR19, PPFIA1, GABBR1, DAG1, ABHD5, ZNF550, ENSG00000233010, RELA, SCG5, CSAD, PHF21B, TTC41P,
N4BP2L2, TUBGCP6, STARD4, EXOSC9, LINC01446, CEP112, TRIM28, AC087741.1, DHFR2, FLNA, LRRC8C, SAP130, STOM, LZTS3, KANK1, LNCTAM34A, AP3B1, PHGDH, IMP4, IRF2BP1, SLC35D2, MAF1, NRBF2, TRIOBP, FBXL5
